Gene set: CYP2C19
Species: Homo sapiens
Database: Harmonizome dataset Pathway Commons Protein-Protein Interactions
Description: cytochrome P450, family 2, subfamily C, polypeptide 19. This gene encodes a member of the cytochrome P450 superfamily of enzymes. The cytochrome P450 proteins are monooxygenases which catalyze many reactions involved in drug metabolism and synthesis of cholesterol, steroids and other lipids. This protein localizes to the endoplasmic reticulum and is known to metabolize many xenobiotics, including the anticonvulsive drug mephenytoin, omeprazole, diazepam and some barbiturates. Polymorphism within this gene is associated with variable ability to metabolize mephenytoin, known as the poor metabolizer and extensive metabolizer phenotypes. The gene is located within a cluster of cytochrome P450 genes on chromosome 10q24. [provided by RefSeq, Jul 2008] (NCBI Entrez Gene Database, 1557)
Link: http://www.ncbi.nlm.nih.gov/gene/1557
Set type: interacting protein
Association: protein-protein associations from low-throughput or high-throughput protein-protein interaction data
Measurement: association by data aggregation

Genes (1):
- POR (cytochrome p450 oxidoreductase)
